Disease: Hypopituitarism
Species: Homo sapiens
Database: DisGeNET, all sources
UMLS: C0020635
Class: Disease or Syndrome

Score 0.3 or more (5):
LHX4, FOXA2, PRL, CYP17A1, CYP19A1

Score 0.1 to 0.3 (20):
HESX1, PROP1, LHX3, CSHL1, NR5A1, GHRH, GLI2, GNRH1, GNRHR, KISS1, TACR3, SMPD3, KISS1R, ALX3, GH1, GPC1, SOX3, MAGEL2, ZSWIM6, APOA5

Score below 0.1, mostly text-mined (44):
POMC POU1F1 SOX2 CTNNB1 IGF1 SLC20A1 PROKR2 AR AVP EIF2S3 HTC2 OTX2 SRY SST PROK2 APOE BMP2 CDK4 FLNA GAS1 GHRHR GPT IGSF1 ANOS1 L1CAM
LAMB2 NFKB2 NONO PAX6 ACSM3 SIM1 SIX3 SMS SOD1 SSRP1 SHOC2 ECE2 ARNT2 CDON PACC1 CHD7 RSS SBE2 EEF1AKMT4-ECE2
